# Bardet-Biedl syndrome 15

Organism: Danio rerio
Source: Alliance of Genome Resources disease annotations
Evidence codes: IEA electronic annotation

A Bardet-Biedl syndrome that has material basis in homozygous mutation in the WDPCP gene on chromosome 2p15.

Associated genes (1):
- wdpcp (WD repeat containing planar cell polarity effector): implicated via orthology, IEA based on WDPCP (Hsa)

Identifier: DOID:0110137
Synonyms: BBS15
Parent terms: is a Bardet-Biedl syndrome
